Relations of Homo sapiens MKRN1 in curated interaction databases, through Pathway Commons

MKRN1 interacts with AGO2 (BioGRID) [PMID 31640799]; AIMP1 (BioGRID) [PMID 32460013]; AKAP8 (BioGRID) [PMID 31640799]; APC (BioGRID) [PMID 29713058]; APOBEC3D (BioGRID) [PMID 33961781]; ASH2L (IntAct/BioGRID) [PMID 23414517]; ATXN2 (BioGRID) [PMID 31640799]; ATXN2L (BioGRID) [PMID 31640799]; AXIN1 (BioGRID) [PMID 29713058]; BCAS2 (BioGRID) [PMID 32460013]; BRIX1 (BioGRID) [PMID 32460013]; BYSL (IntAct/BioGRID) [PMID 32296183]; CDC5L (BioGRID) [PMID 32460013]; CDKN1A (IntAct/BioGRID) [PMID 19536131, 34504644]; CELF3 (IntAct/BioGRID) [PMID 28514442, 33961781]; CKAP5 (BioGRID) [PMID 32460013]; CSNK1G1 (IntAct/BioGRID) [PMID 21900206]; DARS1 (BioGRID) [PMID 32460013]; DAXX (IntAct/BioGRID) [PMID 32296183]; DDX24 (BioGRID) [PMID 32460013]; DHX30 (BioGRID) [PMID 32460013]; DRG1 (BioGRID) [PMID 32460013]; DUSP23 (IntAct/BioGRID) [PMID 21900206]; EIF2AK2 (BioGRID) [PMID 31640799]; ELAVL1 (BioGRID) [PMID 26265008, 31640799].
MKRN1 interacts with EPRS1 (BioGRID) [PMID 32460013]; ESR1 (IntAct/BioGRID) [PMID 31527615]; ESR2 (BioGRID) [PMID 29509190]; EXOSC8 (BIND/IntAct/BioGRID/HPRD) [PMID 15231747]; FADD (BioGRID) [PMID 22864571]; FAM120A (BioGRID) [PMID 33961781]; FAM161A (IntAct/BioGRID) [PMID 32296183]; FZR1 (BioGRID) [PMID 33306668]; GAPDHS (BioGRID) [PMID 33961781]; GSPT1 (BioGRID) [PMID 31640799]; GSPT2 (BioGRID) [PMID 33961781]; HELZ (BioGRID) [PMID 31640799]; HNF4A (BIND) [PMID 14988562]; HNRNPC (BioGRID) [PMID 33961781]; HNRNPCL1 (BioGRID) [PMID 33961781]; HNRNPD (BioGRID) [PMID 31640799]; HNRNPM (BioGRID) [PMID 31640799]; HNRNPU (BioGRID) [PMID 31640799]; HNRNPUL2 (BioGRID) [PMID 33961781]; HUWE1 (BioGRID) [PMID 32460013]; IARS1 (BioGRID) [PMID 32460013]; IGF2BP1 (BioGRID) [PMID 26265008, 31640799]; IGF2BP2 (BioGRID) [PMID 31640799]; IGF2BP3 (BioGRID) [PMID 31640799, 33961781]; IGSF9B (BioGRID) [PMID 31640799].
MKRN1 interacts with ILF3 (BioGRID) [PMID 31640799]; KARS1 (BioGRID) [PMID 32460013]; KCNH1 (BioGRID) [PMID 33647316]; KHDRBS1 (BioGRID) [PMID 32460013]; KRI1 (BioGRID) [PMID 32460013]; LARP1 (BioGRID) [PMID 31640799, 32460013]; LARP4B (BioGRID) [PMID 31640799]; LARS1 (BioGRID) [PMID 32460013]; LIN28B (BioGRID) [PMID 33961781]; LUC7L (IntAct/BioGRID) [PMID 26186194, 28514442, 33961781]; LUC7L2 (IntAct/BioGRID) [PMID 26186194, 28514442]; MAP1LC3B (IntAct/BioGRID) [PMID 21900206]; MAX (BIND) [PMID 12808131]; MDC1 (BioGRID) [PMID 32460013]; MKI67 (BioGRID) [PMID 32460013]; MKRN2 (BioGRID) [PMID 29395067, 32460013]; MKRN3 (BioGRID) [PMID 32460013]; MOV10 (BioGRID) [PMID 31640799]; MRPL13 (BioGRID) [PMID 32460013]; MTURN (IntAct/BioGRID) [PMID 32296183]; MYC (BIND/BioGRID) [PMID 12808131, 35013218]; MYCN (BioGRID) [PMID 35013218]; NAA10 (IntAct/BioGRID) [PMID 32296183]; NAT10 (BioGRID) [PMID 32460013]; NCBP3 (BioGRID) [PMID 31640799].
MKRN1 interacts with NOP53 (IntAct/BioGRID) [PMID 28514442, 33961781]; NQO1 (BioGRID) [PMID 33961781]; NUFIP2 (BioGRID) [PMID 31640799]; NUP42 (BioGRID) [PMID 33961781]; OR5B17 (BioGRID) [PMID 26265008]; OTUB2 (IntAct/BioGRID) [PMID 32296183]; PABPC1 (BioGRID) [PMID 26265008, 31640799, 32460013]; PABPC4 (BioGRID) [PMID 31640799, 32460013, 35271311]; PABPC5 (BioGRID) [PMID 33961781]; PAIP1 (BioGRID) [PMID 33961781]; PAIP2B (BioGRID) [PMID 33961781]; PES1 (BioGRID) [PMID 32460013]; PHIP (BioGRID) [PMID 32460013]; PRNP (BioGRID) [PMID 36543142]; PRPF19 (BioGRID) [PMID 32460013]; PRPF8 (BioGRID) [PMID 32460013]; PRR3 (BioGRID) [PMID 33961781]; PSMD4 (BioGRID) [PMID 31640799]; PTPN14 (IntAct) [PMID 22898364]; PUM1 (BioGRID) [PMID 31640799]; PUM3 (BioGRID) [PMID 32460013]; PURA (BioGRID) [PMID 31640799]; PURG (BioGRID) [PMID 33961781]; QARS1 (BioGRID) [PMID 32460013]; RAD23A (IntAct/BioGRID) [PMID 32296183].
MKRN1 interacts with RAD23B (IntAct/BioGRID) [PMID 32296183]; RARS1 (BioGRID) [PMID 32460013]; RBFOX1 (IntAct/BioGRID) [PMID 28514442]; RBMS2 (BioGRID) [PMID 33961781]; RPF2 (BioGRID) [PMID 32460013]; RPL10 (BioGRID) [PMID 31640799]; RPL17 (BioGRID) [PMID 31640799]; RPL23A (BioGRID) [PMID 31640799]; RPL26 (BioGRID) [PMID 31640799]; RPL3 (BioGRID) [PMID 31640799, 32460013]; RPL31 (BioGRID) [PMID 31640799]; RPL35 (BioGRID) [PMID 31640799]; RPL5 (BioGRID) [PMID 32460013]; RPS10 (BioGRID) [PMID 31640799]; RPS11 (BioGRID) [PMID 31640799]; RPS13 (BioGRID) [PMID 31640799]; RPS2 (BioGRID) [PMID 31640799]; RPS26 (BioGRID) [PMID 31640799]; RPS4X (BioGRID) [PMID 31640799]; RPS8 (BioGRID) [PMID 31640799]; RPS9 (BioGRID) [PMID 31640799]; RRP1B (BioGRID) [PMID 32460013]; RRS1 (IntAct/BioGRID) [PMID 28514442, 32460013]; RSL1D1 (BioGRID) [PMID 33961781]; SDCBP (IntAct/BioGRID) [PMID 32296183].
MKRN1 interacts with SELENOH (BioGRID) [PMID 33961781]; SF3B1 (BioGRID) [PMID 32460013]; SFPQ (BioGRID) [PMID 32460013]; SLC13A1 (BioGRID) [PMID 18407958]; SMARCA5 (BioGRID) [PMID 32460013]; SMC1A (BioGRID) [PMID 32460013]; SMC3 (BioGRID) [PMID 32460013]; SMCHD1 (BioGRID) [PMID 32460013]; SNIP1 (IntAct/BioGRID) [PMID 26186194, 28514442]; SNRNP70 (IntAct/BioGRID) [PMID 28514442, 33961781]; SON (BioGRID) [PMID 32460013]; SPG7 (BioGRID) [PMID 31640799]; SRSF3 (BioGRID) [PMID 33961781]; STAU2 (BioGRID) [PMID 31640799]; STRBP (BioGRID) [PMID 31640799]; SUPT16H (BioGRID) [PMID 32460013]; SYNCRIP (BioGRID) [PMID 31640799]; TAF1 (BIND) [PMID 12808131]; TERT (BioGRID) [PMID 15805468, 36528911]; THRAP3 (BioGRID) [PMID 32460013]; TIAL1 (BioGRID) [PMID 31640799]; TNRC6B (BioGRID) [PMID 31640799]; TOP2A (BioGRID) [PMID 32460013]; TP53 (IntAct/BioGRID) [PMID 19536131, 31367258]; TRA2A (IntAct/BioGRID) [PMID 26186194, 28514442].
MKRN1 interacts with TRIM25 (BioGRID) [PMID 31640799]; TSC2 (IntAct/BioGRID) [PMID 21653829]; U2AF1 (BioGRID) [PMID 31640799]; U2AF2 (BioGRID) [PMID 31640799]; UBASH3A (IntAct/BioGRID) [PMID 32296183]; UBC (IntAct) [PMID 19536131]; UBE2D1 (IntAct/BioGRID) [PMID 32296183]; UBE2D3 (IntAct/BioGRID) [PMID 21900206]; UBE2D4 (IntAct/BioGRID) [PMID 32296183]; UBE2O (BioGRID) [PMID 36273042]; UBE2W (IntAct/BioGRID) [PMID 21900206]; UPF1 (BioGRID) [PMID 31640799]; VCP (BioGRID) [PMID 31640799]; YBX1 (BioGRID) [PMID 31640799, 33961781]; YBX2 (BioGRID) [PMID 33961781]; YBX3 (BioGRID) [PMID 31640799]; YOD1 (IntAct/BioGRID) [PMID 32296183]; ZNF346 (BioGRID) [PMID 33961781].